GO term: L-isoleucine transmembrane transporter activity
Species: Gallus gallus
Database: Gene Ontology annotations
Description: Enables the transfer of L-isoleucine from one side of a membrane to the other. L-isoleucine is (2R*,3R*)-2-amino-3-methylpentanoic acid.
Identifier: GO:0015188
Parent terms: is a neutral L-amino acid transmembrane transporter activity; is a L-amino acid transmembrane transporter activity; is a branched-chain amino acid transmembrane transporter activity
Aspect: molecular function
Evidence codes: IEA electronic annotation

Genes annotated directly (1):
- SLC43A2 (solute carrier family 43 member 2): enables, IEA
